Organism: Mus musculus
Source: ChIP-Atlas target genes
Method: ChIP-seq peaks within 1 kb of the transcription start site, averaged over public experiments; at most 1,000 genes are listed

Genes ranked by mean peak score (74):
- Asmt (acetylserotonin O-methyltransferase)
- Oasl1 (2'-5' oligoadenylate synthetase-like 1)
- Crebzf (CREB/ATF bZIP transcription factor)
- Sspn (sarcospan)
- Plekhg1 (pleckstrin homology and RhoGEF domain containing G1)
- Commd1 (COMM domain containing 1)
- Rock1 (Rho-associated coiled-coil containing protein kinase 1)
- Hjurp (Holliday junction recognition protein)
- A730008H23Rik (RIKEN cDNA A730008H23 gene)
- Rnf149 (ring finger protein 149)
- Epb41l2 (erythrocyte membrane protein band 4.1 like 2)
- Mcfd2 (multiple coagulation factor deficiency 2)
- Cep295 (centrosomal protein 295)
- Pttg1ip (pituitary tumor-transforming 1 interacting protein)
- Plekhf2 (pleckstrin homology and FYVE domain containing 2)
- Pitpnb (phosphatidylinositol transfer protein, beta)
- Copg1 (coatomer protein complex, subunit gamma 1)
- Eps15l1 (EGFR pathway substrate 15-like 1)
- Tram1 (translocating chain-associating membrane protein 1)
- Fam241a (family with sequence similarity 241, member A)
- Ehmt1 (euchromatic histone methyltransferase 1)
- Atp6v1g1 (ATPase, H+ transporting, lysosomal V1 subunit G1)
- Nbeal1 (neurobeachin like 1)
- Kremen1 (kringle containing transmembrane protein 1)
- Txnl4a (thioredoxin-like 4A)
- Naa12 (N(alpha)-acetyltransferase 12, NatA catalytic subunit)
- Mocs2 (molybdenum cofactor synthesis 2)
- Mrpl49 (mitochondrial ribosomal protein L49)
- Fau (FAU ubiquitin like and ribosomal protein S30 fusion)
- Man1b1 (mannosidase, alpha, class 1B, member 1)
- Actn4 (actinin alpha 4)
- Xpr1 (xenotropic and polytropic retrovirus receptor 1)
- Tfrc (transferrin receptor)
- Tomm6 (translocase of outer mitochondrial membrane 6)
- Pkd1 (polycystin 1, transient receptor potential channel interacting)
- Ccdc97 (coiled-coil domain containing 97)
- Uvssa (UV stimulated scaffold protein A)
- Gigyf2 (GRB10 interacting GYF protein 2)
- Dedd2 (death effector domain-containing DNA binding protein 2)
- Crocc (ciliary rootlet coiled-coil, rootletin)
- Tdp2 (tyrosyl-DNA phosphodiesterase 2)
- Acot13 (acyl-CoA thioesterase 13)
- Ndrg3 (N-myc downstream regulated gene 3)
- Slc25a32 (solute carrier family 25, member 32)
- Dcaf13 (DDB1 and CUL4 associated factor 13)
- Get1 (guided entry of tail-anchored proteins factor 1)
- Tmem116 (transmembrane protein 116)
- Erp29 (endoplasmic reticulum protein 29)
- Csnk1a1 (casein kinase 1, alpha 1)
- Scaf4 (SR-related CTD-associated factor 4)
- Smurf2 (SMAD specific E3 ubiquitin protein ligase 2)
- Ptgr2 (prostaglandin reductase 2)
- Ndel1 (nudE neurodevelopment protein 1 like 1)
- Morc3 (microrchidia 3)
- Gmcl1 (germ cell-less, spermatogenesis associated 1)
- Atg5 (autophagy related 5)
- Psmb2 (proteasome (prosome, macropain) subunit, beta type 2)
- Cyb5r3 (cytochrome b5 reductase 3)
- Nsun6 (NOL1/NOP2/Sun domain family member 6)
- Arl5b (ADP-ribosylation factor-like 5B)
- Gdpgp1 (GDP-D-glucose phosphorylase 1)
- Ddhd1 (DDHD domain containing 1)
- Cib1 (calcium and integrin binding 1)
- Rab33b (RAB33B, member RAS oncogene family)
- Usp36 (ubiquitin specific peptidase 36)
- Utp15 (UTP15 small subunit processome component)
- Dtymk (deoxythymidylate kinase)
- Ankra2 (ankyrin repeat family A member 2)
- Rab22a (RAB22A, member RAS oncogene family)
- Alg6 (ALG6 alpha-1,3-glucosyltransferase)
- Myo1d (myosin ID)
- Nup50 (nucleoporin 50)
- Pdk1 (pyruvate dehydrogenase kinase, isoenzyme 1)
- Afap1 (actin filament associated protein 1)

Factor: Pcna (proliferating cell nuclear antigen)
